microRNA set: lysine N-methyltransferase activity (GO:0016278)
Species: Homo sapiens
Database: miEAA, GO Annotations indirect mature

microRNAs (86):
- hsa-miR-1197
- hsa-miR-1207-3p
- hsa-miR-1224-5p
- hsa-miR-1252-5p
- hsa-miR-1253
- hsa-miR-1255a
- hsa-miR-1255b-5p
- hsa-miR-127-3p
- hsa-miR-1297
- hsa-miR-130b-3p
- hsa-miR-155-5p
- hsa-miR-1827
- hsa-miR-183-3p
- hsa-miR-186-5p
- hsa-miR-1914-3p
- hsa-miR-193b-3p
- hsa-miR-194-5p
- hsa-miR-19b-3p
- hsa-miR-214-3p
- hsa-miR-218-5p
- hsa-miR-26a-5p
- hsa-miR-26b-5p
- hsa-miR-27b-5p
- hsa-miR-302f
- hsa-miR-3165
- hsa-miR-3184-5p
- hsa-miR-3619-5p
- hsa-miR-363-5p
- hsa-miR-3664-3p
- hsa-miR-3691-5p
- hsa-miR-375-3p
- hsa-miR-3915
- hsa-miR-3929
- hsa-miR-3978
- hsa-miR-423-5p
- hsa-miR-4261
- hsa-miR-4320
- hsa-miR-4434
- hsa-miR-4465
- hsa-miR-4478
- hsa-miR-4516
- hsa-miR-4530
- hsa-miR-4531
- hsa-miR-4635
- hsa-miR-4649-3p
- hsa-miR-4680-3p
- hsa-miR-4689
- hsa-miR-4695-5p
- hsa-miR-4699-3p
- hsa-miR-4716-3p
- hsa-miR-4751
- hsa-miR-4764-5p
- hsa-miR-485-5p
- hsa-miR-5004-3p
- hsa-miR-5004-5p
- hsa-miR-502-5p
- hsa-miR-510-5p
- hsa-miR-512-5p
- hsa-miR-5194
- hsa-miR-526b-5p
- hsa-miR-5588-3p
- hsa-miR-5703
- hsa-miR-6126
- hsa-miR-6165
- hsa-miR-628-5p
- hsa-miR-649
- hsa-miR-665
- hsa-miR-6716-5p
- hsa-miR-6734-5p
- hsa-miR-6738-5p
- hsa-miR-6745
- hsa-miR-6794-5p
- hsa-miR-6808-5p
- hsa-miR-6813-3p
- hsa-miR-6835-5p
- hsa-miR-6858-5p
- hsa-miR-6864-5p
- hsa-miR-6884-5p
- hsa-miR-6893-5p
- hsa-miR-7-5p
- hsa-miR-7160-5p
- hsa-miR-761
- hsa-miR-8087
- hsa-miR-873-5p
- hsa-miR-93-3p
- hsa-miR-940
